Organism: Homo sapiens
Source: Harmonizome dataset PFOCR Pathway Figure Associations 2023
Set type: pathway

Genes (12):
TIRAP PTER TAB2 IL6 CD40 PRY CD14 IRAK4 TNF TLR3 CDA EFS

Gene list: PMC3000836__F1
Comparison of the DC-ATLAS Toll Like Receptor (TLR) 3 pathway with other pathway databases (Pathway Figure Optical Character Recognition, )
Study: PMC3000836
Link: https://pfocr.wikipathways.org/figures/PMC3000836__F1.html
